Organism: Macaca mulatta
Source: Gene Ontology annotations
Aspect: cellular component
Evidence codes: IBA biological aspect of ancestor; IEA electronic annotation

Genes annotated directly (1):
- GIGYF2 (GRB10 interacting GYF protein 2): is active in, IBA | located in, IEA

GO term: proximal dendrite
The dendrite of the dendritic tree that is closest to the neuronal cell body (the soma).
Identifier: GO:1990635
Parent terms: is a dendrite
